# ubiquitin binding

Organism: Macaca mulatta
Source: Gene Ontology annotations
Aspect: molecular function
Evidence codes: IBA biological aspect of ancestor; IEA electronic annotation

Binding to ubiquitin, a protein that when covalently bound to other cellular proteins marks them for proteolytic degradation.

Genes annotated directly: enables, IEA (62):
- TP53INP2 (tumor protein p53 inducible nuclear protein 2)
- GGA2 (golgi associated, gamma adaptin ear containing, ARF binding protein 2)
- NOD1 (nucleotide binding oligomerization domain containing 1)
- MDM2 (MDM2 proto-oncogene)
- VPS36 (vacuolar protein sorting 36 homolog)
- USP16 (ubiquitin specific peptidase 16)
- KLF1 (KLF transcription factor 1)
- TRIM32 (tripartite motif containing 32)
- NOD2 (nucleotide binding oligomerization domain containing 2)
- PRKN (parkin RBR E3 ubiquitin protein ligase)
- USP13 (ubiquitin specific peptidase 13)
- TOP2A (DNA topoisomerase II alpha)
- RBCK1 (RANBP2-type and C3HC4-type zinc finger containing 1)
- SMAD3 (SMAD family member 3)
- SIRT2 (sirtuin 2)
- TAB2 (TGF-beta activated kinase 1 (MAP3K7) binding protein 2)
- TNFAIP3 (TNF alpha induced protein 3)
- RNFT1 (ring finger protein, transmembrane 1)
- ADAM17 (ADAM metallopeptidase domain 17)
- MVB12A (multivesicular body subunit 12A)
- FBXO7 (F-box protein 7)
- CUEDC1 (CUE domain containing 1)
- TOM1L2 (target of myb1 like 2 membrane trafficking protein)
- TOM1L1 (target of myb1 like 1 membrane trafficking protein)
- RNF168 (ring finger protein 168)
- SMARCAD1 (SWI/SNF-related, matrix-associated actin-dependent regulator of chromatin, subfamily a, containing DEAD/H box 1)
- BIRC2 (baculoviral IAP repeat containing 2)
- TAB3 (TGF-beta activated kinase 1 (MAP3K7) binding protein 3)
- STAM (signal transducing adaptor molecule)
- NUP62 (nucleoporin 62)
- RNF19B (ring finger protein 19B)
- SPRTN (SprT-like N-terminal domain)
- UBXN1 (UBX domain protein 1)
- OSBPL2 (oxysterol binding protein like 2)
- RNF31 (ring finger protein 31)
- OTUB1 (OTU deubiquitinase, ubiquitin aldehyde binding 1)
- ZFAND2B (zinc finger AN1-type containing 2B)
- GGA3 (golgi associated, gamma adaptin ear containing, ARF binding protein 3)
- AUP1 (AUP1 lipid droplet regulating VLDL assembly factor)
- JARID2 (jumonji and AT-rich interaction domain containing 2)
- DNAJB2 (DnaJ heat shock protein family (Hsp40) member B2)
- UBE2N (ubiquitin conjugating enzyme E2 N)
- SQSTM1 (sequestosome 1)
- NBR1 (NBR1 autophagy cargo receptor)
- STAM2 (signal transducing adaptor molecule 2)
- HDAC6 (histone deacetylase 6)
- NEDD4 (NEDD4 E3 ubiquitin protein ligase)
- DHX16 (DEAH-box helicase 16)
- USP5 (ubiquitin specific peptidase 5)
- N4BP2 (NEDD4 binding protein 2)
- AMFR (autocrine motility factor receptor)
- ADRM1 (ADRM1 26S proteasome ubiquitin receptor)
- EPS15 (epidermal growth factor receptor pathway substrate 15)
- REV1 (REV1 DNA directed polymerase)
- CUEDC2 (CUE domain containing 2)
- UBR5 (ubiquitin protein ligase E3 component n-recognin 5)
- CXCR4 (C-X-C motif chemokine receptor 4)
- UCHL3 (ubiquitin C-terminal hydrolase L3)
- N4BP1 (NEDD4 binding protein 1)
- RNF8 (ring finger protein 8)
- TOM1 (target of myb1 membrane trafficking protein)
- GGA1 (golgi associated, gamma adaptin ear containing, ARF binding protein 1)

Genes annotated directly: enables, IEA; IBA (5):
ASCC2, VPS28, RAD23B, HGS, UBAP1

Genes annotated directly: enables, IBA; IEA (8):
RAD23A FAF1 MARCHF7 FAF2 TSG101 TOLLIP UBXN7 PDCD7

Genes annotated directly: enables, IBA (9):
- BUB3 (BUB3 mitotic checkpoint protein)
- DNAAF10 (dynein axonemal assembly factor 10)
- NSFL1C (NSFL1 cofactor)
- RAE1 (ribonucleic acid export 1)
- UBXN10 (UBX domain protein 10)
- UBXN11 (UBX domain protein 11)
- UBXN2A (UBX domain protein 2A)
- UBXN2B (UBX domain protein 2B)
- UEVLD (UEV and lactate/malate dehyrogenase domains)

Further genes annotated to more specific terms (2):
IKBKG, MAP3K7

Identifier: GO:0043130
Parent terms: is a ubiquitin-like protein binding
Child terms with annotated genes: linear polyubiquitin binding (3)
